# nucleotide-excision repair factor 1 complex

Organism: Candida albicans SC5314
Source: Gene Ontology annotations
Aspect: cellular component
Evidence codes: IBA biological aspect of ancestor; ISA sequence alignment

One of several protein complexes involved in nucleotide-excision repair; possesses DNA damage recognition and endodeoxynuclease activities. In S. cerevisiae, it is composed of Rad1p, Rad10p, and Rad14p; in human the subunits are ERCC4/XPF, ERCC1 and XPA, respectively.

Genes annotated directly (3):
- RAD1 (ssDNA endodeoxyribonuclease): part of, IBA
- RAD10 (Rad10p): part of, ISA PMID:18667577; IBA
- RAD14 (Rad14p): part of, IBA

Identifier: GO:0000110
Synonyms: NEF1 complex; XPA-ERCC1-ERCC4 complex
Parent terms: is a nucleotide-excision repair complex
